# 5-Amino-2-naphthalenesulfonic acid

Organism: Homo sapiens
Source: DSigDB
Evidence: PubChem bioassay activity

Targets (23):
- COPS5 (COP9 signalosome subunit 5)
- UHRF1 (ubiquitin like with PHD and ring finger domains 1)
- USP1 (ubiquitin specific peptidase 1): Potency 7.0795 uM
- PAFAH2 (platelet activating factor acetylhydrolase 2)
- POLI (DNA polymerase iota): Potency 3.9811 uM; Potency 75.193 uM
- NSD2 (nuclear receptor binding SET domain protein 2)
- POLK (DNA polymerase kappa): Potency 10.0 uM; Potency 18.8876 uM
- FEN1 (flap structure-specific endonuclease 1): Potency 8.9125 uM; Potency 67.4555 uM
- TRA (T cell receptor alpha locus)
- PRMT1 (protein arginine methyltransferase 1)
- POLH (DNA polymerase eta): Potency 3.9811 uM; Potency 26.8545 uM
- UBE2M (ubiquitin conjugating enzyme E2 M)
- KEAP1 (kelch like ECH associated protein 1)
- APOBEC3G (apolipoprotein B mRNA editing enzyme catalytic subunit 3G): Average IC50 35.01 uM
- DNMT1 (DNA methyltransferase 1)
- CASP6 (caspase 6)
- PAFAH1B2 (platelet activating factor acetylhydrolase 1b catalytic subunit 2)
- TDP2 (tyrosyl-DNA phosphodiesterase 2)
- CTDSP1 (CTD small phosphatase 1)
- NAE1 (NEDD8 activating enzyme E1 subunit 1)
- PSIP1 (PC4 and SRSF1 interacting protein 1)
- NFE2L2 (NFE2 like bZIP transcription factor 2)
- PAFAH1B3 (platelet activating factor acetylhydrolase 1b catalytic subunit 3)
